Organism: Homo sapiens
Source: Harmonizome dataset CTD Gene-Disease Associations
Set type: disease
Association: gene-disease associations by manual literature curation
Measurement: association by literature curation

Genes (288):
F3, NCK1, ALB, FGF2, CD2, SERPINC1, GUCA2B, IL2, A2M, SOD2, MMP1, TGFB1, NPHS2, SERPINE1, NCK2, HSD11B2, GPC5, TF, COL4A1, COL4A2, HLA-DRB1, COL1A1, TNF, IL1B, IL6,
BCL2, BAX, PTGS2, CCL2, CASP3, IFNG, IL4, NOS2, HMOX1, VCAM1, ABCB1, TIMP1, VEGFA, EDN1, CASP9, FOS, FAS, IL10, CDKN1A, MMP2, TP53, CASP8, CAT, MPO, IGF1,
DDIT3, RELA, NFKBIA, FASLG, CYP2C9, MAPK1, NFKB1, ABCC2, TNFSF10, GSTP1, ABCC3, IL1A, ICAM1, REN, ABCC1, AGT, BCL2L1, PPARG, CYP3A4, S100A9, BIRC5, CXCL8, CDKN1B, NPPA, JUN,
NPPB, CCND1, MYC, MAPK3, SLC22A1, GSTM1, PARP1, CXCL10, SLC22A2, SLC22A7, CCL3, GCLM, APOE, SLC22A9, GSK3B, GCLC, CYP3A5, PTGS1, NFE2L2, AKT1, MKI67, HSPA8, IL12A, MMP9, SLC22A11,
IL5, IL12B, CSF2, CYP1A1, PPARA, NQO1, TIMP2, SOD1, RB1, NOS3, CCL5, DUSP1, UGT2B7, PCNA, ASNS, STAT3, IGFBP3, SPP1, CYP1B1, CYP1A2, COL3A1, BAK1, GADD45A, SELL, NR3C1,
CYP2C19, TLR4, NPHS1, C3, HIF1A, EGR1, CXCL1, ABCC4, THBS1, ANXA2, CXCL2, CHUK, BIRC3, CCNA2, CYP2B6, GSTT1, SELE, FN1, UGT1A1, LCN2, GSTM3, VIM, SLC22A6, CYP2C8, MCL1,
CDK1, APP, TJP1, XIAP, PPARD, CTNNB1, ABCG2, FASN, HSPA1A, PLA2G4A, GSTA1, S100A8, AQP2, ACTA2, APOB, ABCA1, CFLAR, SLC22A5, TXNRD1, UGT1A3, HSPA5, CRP, EGFR, CD36, PLAT,
GDF15, GJA1, MAPK8, GPX1, GPT, SLC22A8, KCNH2, DHFR, MDM2, SLC3A2, PDGFA, CP, HERPUD1, HSPA9, CALR, F2, BID, EGF, EIF1AX, NR1I2, ADRB2, EPO, GPX2, HSPD1, SAT1,
ADM, NR1I3, PKLR, HMGCR, ANXA5, SCNN1A, TLR2, TNFRSF1A, CDK2, CYP2E1, BIRC2, ABCB11, DNMT1, ITGAM, CCN2, UNG, WIPI1, HSF1, HSPA1B, S100A4, BAD, UGT1A10, STAT1, TBX21, FOXO1,
IL2RA, CLU, UGT1A8, IFRD1, TFRC, NRP1, HPGD, HGF, MAPT, ATF4, LEP, DNAJB1, ITGB2, MYH6, AQP3, NR4A2, FOXP3, ABCB4, SQSTM1, AVP, TNFRSF10B, IRF1, KLF6, LOX, KLF2,
EDNRA, PLAU, CCL20, HBEGF, TYMS, ATP2A2, CASP6, CD83, RAD50, EPHX1, TIMP3, PTGER4, CRIP1, GSR, RHOA, ATF3, ETFB, CDA, MAPK14, CYBA, CDK5, RBPMS, SLCO4C1, RRM2, SLCO2A1,
CCNB2, PIGA, H2AX, CPSF6, PON1, G6PD, IVNS1ABP, HSPA7, MYH7, GPX3, EDNRB, IL1RN, TGFB2

Set: Nephrotic Syndrome
Xref MGI. (Human Disease Ontology, DOID_1184)
Link: http://ctdbase.org/detail.go?type=disease&acc=MESH:D009404
